Dendritic cells, Splenocytes
Mus musculus, singleCellBase

Papers: An Agonistic Anti-CD137 Antibody Disrupts Lymphoid Follicle Structure and T-Cell-Dependent Antibody Responses
Tissue: Splenocytes

Markers, PMID 32699843 (1):
- Flt3 (FMS-like tyrosine kinase 3)
